lipodystrophy, partial, acquired, susceptibility to
Homo sapiens, GenCC gene-disease validity submissions

Identifier: MONDO:0100476

Genes (1):
- LMNB2 (lamin B2): limited (autosomal dominant, Ambry Genetics); limited (autosomal dominant, Labcorp Genetics (formerly Invitae)) PMID:16826530 PMID:22768673; limited (autosomal dominant, PanelApp Australia) PMID:16826530 PMID:22768673
